# Gab1

Organism: Mus musculus
Source: miEAA, NPInter mature

microRNAs (17):
- mmu-miR-93-3p
- mmu-miR-7b-5p
- mmu-miR-106b-3p
- mmu-miR-425-3p
- mmu-miR-20a-3p
- mmu-miR-20b-3p
- mmu-miR-106a-5p
- mmu-miR-382-3p
- mmu-miR-291b-3p
- mmu-miR-7a-1-3p
- mmu-miR-6383
- mmu-miR-1958
- mmu-miR-1839-3p
- mmu-miR-17-3p
- mmu-miR-429-3p
- mmu-miR-200c-3p
- mmu-miR-200b-3p
